B3GNT6 (Homo sapiens): relations recorded in MSigDB transcription factor motif sets

B3GNT6 has its expression controlled by AR; CDC5L; NKX2-1.